Organism: Gallus gallus
Source: Gene Ontology annotations
Aspect: cellular component
Evidence codes: IEA electronic annotation

Genes annotated directly (1):
- RSPH1: part of, IEA

GO term: radial spoke head
Protein complex forming portion of the radial spoke that is orthogonal to the elongated stalk and which projects towards the central pair of microtubules within the ciliary or flagellum axoneme.
Identifier: GO:0001535
Synonyms: radial spokehead
Parent terms: is a protein-containing complex; part of radial spoke
Child terms with annotated genes: radial spoke head 1 (1); radial spoke head 3 (1)
